3-O-Sulfogalactosylceramide (d18:1/16:0)
Homo sapiens, Harmonizome dataset HMDB Metabolites of Enzymes

Link: http://www.hmdb.ca/metabolites/HMDB12313
Set type: metabolite
Association: protein-metabolite associations by manual literature curation
Measurement: association by literature curation

Genes (60):
A4GALT ABCA7 ACER1 ACER2 ASAH1 ASAH2 ASAH2B B3GALT5 B3GNT5 B4GALT6 CD1A CD1B CD1C CD1D CD1E CERS1 CERS5 CERT1 CPTP ENPP7 GAL3ST1 GALC GBA1 GBA2 GBGT1
GLTP GLTPD2 GM2A GPAA1 KLRB1 LBP NPC2 PIGA PIGB PIGC PIGF PIGG PIGH PIGK PIGL PIGM PIGN PIGO PIGP PIGQ PIGS PIGT PIGU PIGV PIGW
PIGX PIGY PIGZ PLEKHA8 PLEKHA8P1 SMPD1 SMPD2 SMPD3 SMPD4 UGCG
